Organism: Rattus norvegicus
Source: Gene Ontology annotations
Aspect: biological process
Evidence codes: IDA direct assay; IEA electronic annotation; IMP mutant phenotype; ISO sequence orthology; ISS sequence or structural similarity

Genes annotated directly (9):
- Adcy6 (adenylate cyclase 6): involved in, ISS; ISO
- Adrb1 (adrenoceptor beta 1): involved in, IDA PMID:7912752; IEA
- Adrb2 (adrenoceptor beta 2): involved in, IMP PMID:7912752; IEA
- Avpr2 (arginine vasopressin receptor 2): involved in, IMP PMID:18057218
- Oxt (oxytocin/neurophysin I prepropeptide): involved in, IDA PMID:18057218
- Slc4a1 (solute carrier family 4 member 1 (Diego blood group)): acts upstream of or within, ISO
- Slc5a2 (solute carrier family 5 member 2): involved in, IMP PMID:29790389
- Uts2 (urotensin 2): involved in, IDA PMID:16531985
- Uts2r (urotensin 2 receptor): involved in, IMP PMID:16531985

GO term: negative regulation of urine volume
Any process that decreases the amount of urine excreted from the body over a unit of time.
Identifier: GO:0035811
Synonyms: decrease in urine flow; reduction of urinary volume
Parent terms: is a regulation of urine volume
